Organism: Escherichia coli K-12
Source: iModulonDB, PRECISE 278
Method: independent component analysis of RNA-seq profiles; genes with weights of opposite sign move in opposite directions

Genes (56):
- rutA (pyrimidine monooxygenase RutA): weight +0.297
- rutB (ureidoacrylate amidohydrolase): weight +0.282
- rutD (putative aminoacrylate hydrolase RutD): weight +0.248
- glnK (nitrogen regulatory protein PII-2): weight +0.237
- rutE (putative malonic semialdehyde reductase): weight +0.233
- rutC (3-aminoacrylate deaminase): weight +0.227
- amtB (ammonium transporter): weight +0.211
- rutF (FMN reductase RutF): weight +0.201
- ddpX (D-alanyl-D-alanine dipeptidase): weight +0.180
- rutG (pyrimidine:H(+) symporter): weight +0.172
- ddpA (putative D,D-dipeptide ABC transporter periplasmic binding protein): weight +0.157
- b3268_2: weight +0.142
- ddpB (putative D,D-dipeptide ABC transporter membrane subunit DdpB): weight +0.140
- ddpF (putative D,D-dipeptide ABC transporter ATP-binding subunit DdpF): weight +0.118
- astC (succinylornithine transaminase): weight +0.114
- ddpD (putative D,D-dipeptide ABC transporter ATP-binding subunit DdpD): weight +0.112
- ddpC (putative D,D-dipeptide ABC transporter membrane subunit DdpC): weight +0.107
- astA (arginine N-succinyltransferase): weight +0.107
- cbl (DNA-binding transcriptional activator Cbl): weight +0.103
- astE (succinylglutamate desuccinylase): weight +0.093
- astB (N-succinylarginine dihydrolase): weight +0.089
- astD (aldehyde dehydrogenase): weight +0.087
- argT (lysine/arginine/ornithine ABC transporter periplasmic binding protein): weight +0.086
- yqeC (uncharacterized protein YqeC): weight +0.084
- yqeB (XdhC-CoxI family protein YqeB): weight +0.083
- yhdY (putative ABC transporter membrane subunit YhdY): weight +0.082
- zraP (signaling pathway modulator ZraP): weight +0.080
- glnA (glutamine synthetase): weight +0.071
- yedL (putative acetyltransferase YedL): weight +0.070
- yhdX (putative ABC transporter membrane subunit YhdX): weight +0.070
- ynfM (putative transporter YnfM): weight +0.065
- hypA (hydrogenase 3 Ni(2(+)) incorporation protein HypA): weight +0.062
- yeaE (methylglyoxal reductase YeaE): weight -0.059
- ygeW (putative carbamoyltransferase YgeW): weight +0.057
- patA (putrescine aminotransferase): weight +0.057
- yhdZ (putative ABC transporter ATP-binding subunit YhdZ): weight +0.057
- glnG (DNA-binding transcriptional dual regulator NtrC): weight +0.056
- glnL (protein histidine kinase NtrB): weight +0.056
- chaC (glutathione-specific gamma-glutamylcyclotransferase): weight +0.046
- glaH (glutarate dioxygenase GlaH): weight +0.046
- mgrB (PhoQ kinase inhibitor): weight +0.045
- mgtA (Mg(2(+)) importing P-type ATPase): weight +0.045
- asr (periplasmic chaperone Asr): weight +0.043
- yeaH (DUF444 domain-containing protein YeaH): weight +0.042
- asnB (asparagine synthetase B): weight +0.041
- yeaR (DUF1971 domain-containing protein YeaR): weight -0.040
- rcnA (Ni(2(+))/Co(2(+)) exporter): weight -0.040
- fdhF (formate dehydrogenase H): weight +0.039
- yeaG (protein kinase YeaG): weight +0.038
- gabP (4-aminobutanoate:H(+) symporter): weight +0.038
- prpB (2-methylisocitrate lyase): weight +0.035
- asnA (asparagine synthetase A): weight +0.035
- gltI (glutamate/aspartate ABC transporter periplasmic binding protein): weight +0.034
- potF (putrescine ABC transporter periplasmic binding protein): weight +0.034
- hisP (lysine/arginine/ornithine ABC transporter/histidine ABC transporter, ATP binding subunit): weight +0.034
- lhgD (L-2-hydroxyglutarate dehydrogenase): weight +0.032

iModulon: NtrC+RpoN
Regulator: NtrC and RpoN
Function: Nitrogen starvation response
Category: Stress Response
